GO term: spinal cord motor neuron cell fate specification
Species: Macaca mulatta
Database: Gene Ontology annotations
Description: The process in which a cell becomes capable of differentiating autonomously into a motor neuron in an environment that is neutral with respect to the developmental pathway.
Identifier: GO:0021520
Parent terms: is a neuron fate specification; part of spinal cord motor neuron differentiation
Aspect: biological process
Evidence codes: IBA biological aspect of ancestor; IEA electronic annotation

Genes annotated directly (2):
- LMO4 (LIM domain only 4): involved in, IEA; IBA
- MNX1 (motor neuron and pancreas homeobox 1): involved in, IBA; IEA
